# UGCGGAA

Organism: Sus scrofa
Source: miEAA, miRBase Seed family mature

microRNAs (1):
ssc-miR-7134-3p
